Organism: Rattus norvegicus
Source: Gene Ontology annotations
Aspect: molecular function
Evidence codes: IBA biological aspect of ancestor; IEA electronic annotation; ISO sequence orthology

Genes annotated directly (1):
- Samhd1 (SAM and HD domain containing deoxynucleoside triphosphate triphosphohydrolase 1): enables, IBA; IEA; ISO

GO term: dGTPase activity
Catalysis of the reaction: dGTP + H2O = 2'-deoxyguanosine + 2 H+ + triphosphate.
Identifier: GO:0008832
Synonyms: deoxyguanosinetriphosphate triphosphohydrolase activity
Parent terms: is a triphosphoric monoester hydrolase activity
